# Cmg complex (CMG)

Organism: Drosophila melanogaster
Source: FlyBase gene groups

Members (11):
Psf3, Mcm7, dpa, Psf1, Mcm6, Cdc45, Mcm2, Mcm5, Mcm3, Psf2, Sld5

Identifier: FBgg0001612
